Organism: Homo sapiens
Source: Gene Ontology annotations
Aspect: molecular function
Evidence codes: EXP inferred from experiment; IDA direct assay; IEA electronic annotation; TAS traceable author statement

Genes annotated directly (7):
- AK4P3 (adenylate kinase 4 pseudogene 3): enables, IEA
- AK9 (adenylate kinase 9): enables, IDA PMID:23416111; IEA
- CMPK1: enables, EXP PMID:11912132; EXP PMID:40615; IEA
- AK1 (adenylate kinase 1): enables, EXP PMID:23416111; IEA
- AK4 (adenylate kinase 4): enables, EXP PMID:19766732; TAS; IEA
- AK6 (adenylate kinase 6): enables, TAS
- CMPK2: enables, IEA

Further genes annotated to more specific terms (12):
AK2, AK5, AK7, AK8, CARD11, CASK, DLG1, DLG2, GUK1, MAGI3, MPP1, TJP2

GO term: nucleoside monophosphate kinase activity
Catalysis of the reaction: a ribonucleoside 5'-phosphate + ATP = a ribonucleoside 5'-diphosphate + ADP.
Identifier: GO:0050145
Synonyms: nucleoside-phosphate kinase activity
Parent terms: is a phosphotransferase activity, phosphate group as acceptor; is a nucleobase-containing compound kinase activity
Child terms with annotated genes: AMP kinase activity (9); GMP kinase activity (8); UMP kinase activity (3); CMP kinase activity (6)
